# Focal T2 hyperintense brainstem lesion

Organism: Homo sapiens
Source: Human Phenotype Ontology gene annotations

A lighter than expected T2 signal on magnetic resonance imaging (MRI) of the brainstem. This term refers to a localized hyperintensity affecting a particular region of the brainstem.

Genes with this phenotype in their diseases (36):
- NDUFAF3 (NADH:ubiquinone oxidoreductase complex assembly factor 3): Isolated complex I deficiency (ORPHA:2609, very frequent)
- NDUFS8 (NADH:ubiquinone oxidoreductase core subunit S8): Isolated complex I deficiency (ORPHA:2609, very frequent)
- NDUFS4 (NADH:ubiquinone oxidoreductase subunit S4): Isolated complex I deficiency (ORPHA:2609, very frequent)
- KRIT1 (KRIT1 ankyrin repeat containing): Familial cerebral cavernous malformation (ORPHA:221061, frequent)
- TIMMDC1 (translocase of inner mitochondrial membrane domain containing 1): Isolated complex I deficiency (ORPHA:2609, very frequent)
- NDUFS2 (NADH:ubiquinone oxidoreductase core subunit S2): Isolated complex I deficiency (ORPHA:2609, very frequent)
- NDUFAF4 (NADH:ubiquinone oxidoreductase complex assembly factor 4): Isolated complex I deficiency (ORPHA:2609, very frequent)
- NDUFB9 (NADH:ubiquinone oxidoreductase subunit B9): Isolated complex I deficiency (ORPHA:2609, very frequent)
- NUBPL (NUBP iron-sulfur cluster assembly factor, mitochondrial): Isolated complex I deficiency (ORPHA:2609, very frequent)
- TMEM126B (transmembrane protein 126B): Isolated complex I deficiency (ORPHA:2609, very frequent)
- NDUFB10 (NADH:ubiquinone oxidoreductase subunit B10): Isolated complex I deficiency (ORPHA:2609, very frequent)
- NDUFB11 (NADH:ubiquinone oxidoreductase subunit B11): Isolated complex I deficiency (ORPHA:2609, very frequent)
- PIK3CA (phosphatidylinositol-4,5-bisphosphate 3-kinase catalytic subunit alpha): Familial cerebral cavernous malformation (ORPHA:221061, frequent)
- FOXRED1 (FAD dependent oxidoreductase domain containing 1): Isolated complex I deficiency (ORPHA:2609, very frequent)
- NDUFV2 (NADH:ubiquinone oxidoreductase core subunit V2): Isolated complex I deficiency (ORPHA:2609, very frequent)
- NDUFS6 (NADH:ubiquinone oxidoreductase subunit S6): Isolated complex I deficiency (ORPHA:2609, very frequent)
- NDUFS1 (NADH:ubiquinone oxidoreductase core subunit S1): Isolated complex I deficiency (ORPHA:2609, very frequent)
- ATP7B (ATPase copper transporting beta): Wilson disease (ORPHA:905, occasional)
- NDUFS7 (NADH:ubiquinone oxidoreductase core subunit S7): Isolated complex I deficiency (ORPHA:2609, very frequent)
- CCM2 (CCM2 scaffold protein): Familial cerebral cavernous malformation (ORPHA:221061, frequent)
- NDUFAF8 (NADH:ubiquinone oxidoreductase complex assembly factor 8): Isolated complex I deficiency (ORPHA:2609, very frequent)
- NDUFA1 (NADH:ubiquinone oxidoreductase subunit A1): Isolated complex I deficiency (ORPHA:2609, very frequent)
- NDUFAF2 (NADH:ubiquinone oxidoreductase complex assembly factor 2): Isolated complex I deficiency (ORPHA:2609, very frequent)
- NDUFA9 (NADH:ubiquinone oxidoreductase subunit A9): Isolated complex I deficiency (ORPHA:2609, very frequent)
- NDUFA11 (NADH:ubiquinone oxidoreductase subunit A11): Isolated complex I deficiency (ORPHA:2609, very frequent)
- MT-ND3 (mitochondrially encoded NADH dehydrogenase 3): Isolated complex I deficiency (ORPHA:2609, very frequent)
- PDCD10 (programmed cell death 10): Familial cerebral cavernous malformation (ORPHA:221061, frequent)
- NDUFAF5 (NADH:ubiquinone oxidoreductase complex assembly factor 5): Isolated complex I deficiency (ORPHA:2609, very frequent)
- NDUFAF1 (NADH:ubiquinone oxidoreductase complex assembly factor 1): Isolated complex I deficiency (ORPHA:2609, very frequent)
- IARS2 (isoleucyl-tRNA synthetase 2, mitochondrial): Leigh syndrome (ORPHA:506, frequent)
- NDUFV1 (NADH:ubiquinone oxidoreductase core subunit V1): Isolated complex I deficiency (ORPHA:2609, very frequent)
- MT-ND2 (mitochondrially encoded NADH dehydrogenase 2): Isolated complex I deficiency (ORPHA:2609, very frequent)
- NDUFS3 (NADH:ubiquinone oxidoreductase core subunit S3): Isolated complex I deficiency (ORPHA:2609, very frequent)
- MT-ND1 (mitochondrially encoded NADH dehydrogenase 1): Isolated complex I deficiency (ORPHA:2609, very frequent)
- NDUFB3 (NADH:ubiquinone oxidoreductase subunit B3): Isolated complex I deficiency (ORPHA:2609, very frequent)
- NDUFA6 (NADH:ubiquinone oxidoreductase subunit A6): Isolated complex I deficiency (ORPHA:2609, very frequent)

Identifier: HP:0012748
Parent terms: is a Abnormal brainstem MRI signal intensity
